Organism: Homo sapiens
Source: GTRD 20.06 (part 5 of 6)
Method: at least one ChIP-seq meta-cluster of the factor in the promoter, -1000 to +100 bp from the transcription start site

Bound genes, continued:
ENSG00000254367, THUMPD1, SLC25A19, MVB12A, PCGF6, RPS29P19, HTR3B, LPCAT3, FXYD3, CXorf58, NFATC2, MYO1D, STEAP2, SNORA13, FLYWCH1, APLF, C1orf105, NIN, ENSG00000244479, MARCHF11, HAPLN1, EIF2A, FRG1BP, GUSBP5, USP34,
ACSS1, FXR1, MROH9, SPR, PAX5, ZNF124, SMNDC1, ENDOU, HPGD, GRK4, POLR3B, ENSG00000257169, JMJD7, MTHFD1, ZDHHC13, NDE1, RPL34P1, PHF12, AC112495.1, ENSG00000249947, EED, CACNB2, MPC1, POP4, ENSG00000236993,
MRS2, ENSG00000248979, RPS2P23, ID1, RPS26P12, AC022884.1, ENSG00000235084, LNCARSR, PDK3, RBM7, SFPQ, ENSG00000274944, ACSM3, ENSG00000199815, ASB5, SAMD5, ZNF394, RNU6-243P, AC032019.1, ENSG00000267360, AP2B1, ENSG00000228737, BTK, STAP1, FOS,
LGALS3BP, ARAP2, NDUFS3, MAGOH-DT, ENSG00000255513, DHX36, MARCHF3, DYM, ATP8B4, FZD2, ENSG00000233766, TFAP4, AC096745.2, VASP, IGFL4, AKAP8L, HEATR5A, OXSM, ENSG00000260282, PPP3CB, AC009127.1, PAFAH1B2, RPL23A, LINC02028, ENSG00000261002,
RPS10P8, NOSIP, CERT1, GDAP1, MIR8084, ENSG00000253633, WHAMMP4, C1orf94, APBA3, TGFBR3, ENSG00000237141, AC134682.1, MANSC1, AC025822.2, TMBIM4, LINC00261, UGT1A1, RFWD3, KIFC1, AL355076.2, SCAI, MIR3165, AL031772.1, TOMM40L, LOC101928894,
ZNF22-AS1, TMEM117, EPHB6, EVA1C, ENSG00000279633, AC008764.2, CHST8, CTNNA1, RNF114, DACT1, MASCRNA, VAMP7, LOC102546299, NDUFAF4, KCTD9, BIVM, PKIG, GVQW3, ENSG00000229715, ENSG00000280351, CHRM3-AS2, LCE1F, MGAT2, IKBKB-DT, MRPL54,
SLCO1A2, ZNF41, PRKAR2B, ENSG00000227175, RMRPP5, CHD6, SIX3, LOC105372710, HNRNPA1, LINC01409, RNU6-95P, TM2D2, THEMIS, AL359851.1, PREX2, VAMP8, SLC2A1-DT, CLP1, TMCC2, NCOR1, LOC124901506, DLX2-DT, RIC8A, IL6-AS1, TYSND1,
TLR7, CNIH1, IGHV3-42, PNN, TRIM44, EPIC1, PEX1, MC5R, LINC01923, AP001599.1, PNPLA4, AP006545.2, ZDHHC17, ENSG00000251445, MIR5688, NFE2L1-DT, API5, AP001625.2, LIMA1, HAND2, NEK1, GPM6A, SDR39U1, PCGEM1, ENSG00000225727,
PCDH12, POLR2I, UBAP2, SLC6A14, ZMAT1, AC034102.3, PHB1P9, RALGPS1, ENSG00000203363, AC016526.4, GBF1, REV3L, MCRIP2, SHLD2P1, FNTA, KCNK4-CATSPERZ, RNU6ATAC39P, AC113391.2, ENSG00000251450, RNU7-115P, MT-TG, FSHB, ARL2-SNX15, MED24, CFAP418,
PRANCR, MYC, PLEKHA2, ZNF584, CNST, MIR7156, TSPAN4, SCDAL, ENSG00000280265, VPS33A, NRM, GLIDR, XKR9, ZNF280C, RNU7-195P, TRMT44, AC135507.1, LINC01944, RBM27, HSP90B1, IGHVIII-13-1, KHSRP, CACNG5, MIA3, ATP2A1-AS1,
ENSG00000231210, MAPK4, AL136115.1, FLT4, MIR4437, CPSF4, AC008522.1, MLLT3, TIA1, SQSTM1, LUZP2, LOC124904890, ESRRG, E2F3-IT1, OGA, COQ5, ME2, ENSG00000256206, DENND5B, ENSG00000256407, SIKE1, C5orf22, PPME1, EIF4E1B, AC099542.1,
IGSF5, NAP1L2, SEMA3C, CMAHP, RPL7P12, SRP14-DT, ENSG00000272250, ENSG00000230980, MYH10, SLC12A6, MORN1, ATP5PF, ENSG00000280136, FZD10, ZNF266, MAX, AC073367.1, RNU5A-1, DECR1, ENSG00000226801, MEST, ENSG00000230310, SMG5, CALM1, ATM,
FKBP1B, BOLA3, ENSG00000279638, COPB2, ACSM1, LOC100418959, AC121764.1, SP1, TTC9C, MIR3921, HBS1L, OR5M6P, CLEC1B, IGSF9B, REEP6, ZNF443, COL16A1, ADGRL1-AS1, HMGB1P36, AC004241.4, MAP2K4P1, PICSAR, CDK2AP1, GPR37, ENSG00000279518,
LOC644269, TMEM139, BLZF1, ABHD17A, OPA1, TSPAN7, DPP4, AL450344.1, BRF1, MIR4466, ZNF236, PQBP1, ENSG00000249679, ENSG00000229299, TOMM40, ROCK2, ZNF799, SPARCL1, TRPC7, ACTR1B, B2M, AC073133.1, AC093512.1, RNF44, AMOTL1,
MRO, SLC66A1, RNU6-603P, ENSG00000281039, ENSG00000214145, CLHC1, ENSG00000227038, MRM3, AC125494.3, AC012360.2, ILF3, JOSD1, PTGES3L-AARSD1, COPS3P1, ENSG00000249755, RBMY1KP, AC017053.1, RNU6-122P, WDR25, GTPBP3, FDPSP9, ZFYVE26, ENSG00000215237, MAZ, ENSG00000279142,
RNU6-1008P, ZNF341-AS1, INPPL1, LMNB1, HNRNPAB, PWP1, MPP4, KBTBD2, PRRC1, SCO1, MARCHF6-DT, PI4K2A, TRGC2, IK, RBBP5, MT-CO1, CCNB1, SOX12, OR13C5, ENSG00000230482, EPAS1, RTL8C, TAF1D, NEK8, ENSG00000256646,
RNU6-652P, CDC50A, DCTN3, ENSG00000256100, ANKMY1, CCDC57, TRIM51CP, FUCA1, RPL7P30, ENSG00000261202, AL451085.1, RAB21, AC027018.1, EXOSC5, ZNF577, PCBP1-AS1, TAX1BP3, MYH8, ARMC2, ENSG00000280024, ENSG00000279692, CWF19L1, SLC16A14, ZNF780A, LOC112267969,
IMMP1L, EMC6, TMEM230, PACRG-AS1, ENSG00000270299, GET3, ENSG00000243877, ADGRB3, ATE1, SHLD2, AL359745.1, GRK6, MIS18A-AS1, TM7SF2, ZNF441, IPMK, PTHLH, KLHDC2, ENSG00000256650, POC5, CHRDL2, PTEN, ENSG00000274322, SYPL1, MGST3,
ROBO1, SAC3D1, BEGAIN, ENSG00000255339, EIF1P4, ENSG00000280367, SLC16A7, ZNF570, ENSG00000236612, SDHAF4, CLDN2, TMEM91, PELI3, POLR2M, ADH4, PPP1CA, IFNA14, AC103769.1, ELOA3D, AC123595.1, MIR4654, SNHG1, ENSG00000263934, TIMM22, C1QTNF3,
RPL31P39, ENSG00000239941, AC093277.1, CDKN3, CYP2G2P, ZBTB32, KNDC1, ENSG00000279885, TNS2-AS1, CCR10, FN1, SAMSN1-AS1, PER3, BX284668.6, SNAP23, SPIN2B, ARHGAP19-SLIT1, AP4S1, ENSG00000219159, LZIC, CBLL1-AS1, STUM, HSD17B2, FRMD6, NDUFV2-AS1,
LRRK1, H3P1, NDUFV3, PPP2R3B, ENSG00000272556, BYSL, PPIAP17, PPP2R5E, CACNA2D4, SLC25A38, LIPI, BCL9L, SMARCD2, FGF12, PDCD6IPP1, BTBD7, ST13, LAMTOR5, IL15RA, ENSG00000245958, RAB11B, CTNNBIP1, H2BC7, OIP5, CCNDBP1,
ZBED8L, RAB4B, WASHC2A, ACBD5, ENSG00000255489, GINS1, MMP26, TTC21B, UBL3, WAS, URB1, SPRY1, MYBPC1, TMTC1, MTMR11, AC008572.1, TMSB4X, PACC1, EXOC4, SYNGR4, SIPA1L3, SHISA5, ENSG00000264845, IRGQ, SLC25A16,
MIR5680, LUADT1, NDST4, MRPL41, BCL2L2, AL157359.2, KIF25, TGILR, TAAR1, GSE1, HM13-AS1, CSGALNACT1-AS1, HOXA3, C11orf97, ENSG00000145075, ENSG00000272660, PHOSPHO1, BCO1, SETD2, PTGES3L, UTP3, H2AC8, AC007881.3, ENSG00000235371, CAPN9-AS1,
GFRA4, LOC101928565, VPS33B-DT, EWSR1P1, TNPO2, PCM1, UBE2W, PNISR, PLCB3, ENSG00000226803, ZNF746, RDH10, AC004053.1, DKC1, NDUFA6-DT, ZSCAN9, ENSG00000251308, ENSG00000260572, SND1, RPS27AP4, FMN1, LOC124902078, TMEM11, LDLRAD3, STXBP1,
AC068205.2, DNAJC7, ENSG00000234061, UQCRB-AS1, IFT43, ENSG00000277599, C8G, ZMYM1, SLC49A4, TOP2A, SLC31A1, ENSG00000275106, MPRIP, GALNT9, ENSG00000229694, CHAF1A, SLC6A20, NHERF1, KCTD21, ATP6V0E1, CLDN22, RASGRF1, SPATA9, AC022144.1, RNU6-1309P,
ENSG00000261437, TDG, THAP7, NAA30, GRWD1, ENSG00000260274, AL117378.1, EPHX3, RASAL2, ENSG00000204399, MARCHF8, DLL3, KIF4A, COG7, FLAD1, PRKCI, KIF3B, ENSG00000214727, ENSG00000267268, ENSG00000266397, ENSG00000253114, SPATA46, PAAF1, ENSG00000260479, C11orf98,
ENSG00000282836, FBXW7, MAFB, ERC2, RNF182, ENSG00000227532, LAMC2, ENSG00000279257, VGLL4, RMI1, AHCY, ENSG00000269516, GNMT, MRPL20-AS1, CMTR2, TMEM126B, USP28, FAM78A, GTPBP1, DYNLL1, BRI3, MRNIP, DNAJC30, ENSG00000251689, RASA2,
PPP1R12A, ZNF84, SANBR, RNU6-923P, ENSG00000197182, LINC00886, ARID3A, ARHGAP25, RHCE, RN7SL432P, ST3GAL2, FOXG1, FAM47E-STBD1, MIR4521, BCL2L1-AS1, TMEM134, WDFY4, BLM, DENND2C, APPL1, TTC32, SPTLC1, ENSG00000139323, ZNF688, MRPS9-AS2,
KRT5, RER1, SMIM14-DT, KLHL25, ENSG00000267640, SLC25A1P5, ENSG00000241690, GPRASP3, DNAJA3, ARVCF, LSG1, RDM1P5, YAE1, ZIC3, MT-TR, TP53I3, ENSG00000224822, ITK, ENSG00000259288, RPL41P2, MGAT4C, CEP95, HUS1, LOC124900562, EEF1AKMT3,
SYBU, ENSG00000233405, PCDHGA5, ENSG00000267751, ITFG2, ENSG00000232104, RNU6ATAC15P, WWC2-AS1, EDC3, AC131254.2, ALDH1A3-AS1, HMGB3, AC034223.1, ATP13A3, AC007991.2, TMEM87B, EVPLL, LOC101928924, AC018690.1, TMEM186, FGFR3P4, TCF7, FBXO34, GPC4, TRIOBP,
ANKRD36, ENSG00000231079, UQCC6, RAB17, DENND4A, LOC105377329, PCDHB10, PHYHD1, BAALC, PDCL, PDE9A, HIP1R, GRM8, METTL14-DT, IYD, ELMO2, SMC3, ENSG00000255730, LINC00339, SH3RF1, CNPY2, SYCE2, MYO9A, RNA5SP445, MBD2,
CHRM2, ENSG00000228590, LOC124900260, FDPSP3, COX20, SHOC1, HSPA1B, ZNF219, SLC25A3, ENSG00000126861, ENSG00000239405, CCDC150, TIPIN, RBM12B-DT, RNU6-1047P, ABHD17B, AP000821.1, ENSG00000261427, FEN1, FMC1, PSMG2, DSCC1, RNY4, CSTF1, TRUB1,
LCP1, TRAJ37, TMPRSS11E, SULT1D1P, HDLBP, EOLA2-DT, TMEM62, ENSG00000226989, IFNW1, HNRNPK, FAS, PRRC2C, ENSG00000271894, TEX36, ASNSP1, AL355001.2, COA8, ARLNC1, ENSG00000228453, CITED1, ENSG00000270111, HMGCS1, AC015802.3, WDR75, PPARG,
COX19, LNPEP, AP000350.5, ZP1, ANKRD16, MIR378H, MTR, ZNF823, RAB10, AC019185.2, RUFY1, ENSG00000232505, LOC105376588, ENSG00000234261, ACTN4, LOC105372705, POLR3C, TAFA2, PPP3R1, UGT2B15, NUP88, LIN28B-AS1, VPS37D, TRBV8-1, GAB1,
FOXB1, RACK1, BEST3, TANC2, ENSG00000269021, SLC50A1, ERP44, COPS2, CCDC14, PLAC8, EPHA4, ENSG00000280193, ENSG00000241146, RPL23AP77, PPL, ABCA4, TBK1, CES5A, AKAP1, RAPGEF3, VANGL1, ENSG00000272508, ENSG00000237553, FAM135A, NPFFR2,
MYL4, UBE2Q1, PPP5D1P, SPON2, ZXDA, LINC02470, AC005549.1, PITRM1-AS1, MKRN3, ENSG00000225664, RAB5IF, EIF2AK3-DT, AL442128.2, ENSG00000237436, LINC03133, ARNT, CDC42BPG, AGBL5-AS1, RNU4-75P, ENSG00000196951, IL7, AL356859.1, DNHD1, AGPAT5, ABCB9,
CDC5L, SGTB, AC010201.2, SMAD2, HPF1, SEPTIN11, AL137001.1, NEMF, ZNF335, ZC3H6, RPS3P2, RSKR, PTRH1, XBP1, DGAT2, AC064807.2, ABLIM1, LINC02412, DRC9, ANKHD1-DT, SPATA7, ENSG00000240875, NIP7, SPMIP10, IRX4,
METTL26, ATPSCKMT, ENSG00000226779, GPNMB, GALNT12, HMGB1, CCDC157, AL139407.1, EMC1-AS1, AC027307.1, HIGD2B, DNAH8, LINC02226, HOXC12, NOLC1, LEPR, GTF2A1, LOC124900270, ENSG00000205794, GPR160, ENSG00000166272, ENSG00000283189, KIFC3, AC097487.1, ENSG00000258658,
ENSG00000270997, AL121761.1, RNF139, MBD4, FKBP4, CDKAL1, TOP2B, EFHC1, KEAP1, MGP, SLC27A3, ENSG00000242242, TMEM135, AC025262.1, SACM1L, MIR1284, BLNK, RNF214, MIR17HG, GMPR2, TM4SF1-AS1, MDH2, NR5A2, UGCG, SAMD11,
MFAP3, INTS3, PITPNB, PHYH, VEZT, LHFPL3, HNRNPC, CRIPTO, TRAPPC2, PEBP1, TAF2, TTYH3, MAGI3, IMPA2, MRPL32, TAF3, RPL19P14, DNMBP, CLSTN2, ENSG00000228236, AP001432.1, ENSG00000227813, ENSG00000158169, OGDH, RNU2-2,
USP53, PAX9, CCNG1, ZSCAN20, RAB34, RNU6-342P, ATP6V1B2, ARHGEF38, GOLGA5, ENSG00000272693, LOC105374796, ZNF503-AS2, EIF4B, RFX8, TRIB3, TUBB, PABPC5-AS1, AC092944.1, ENSG00000273084, TLE3, AC012442.2, ENSG00000224616, AP001266.1, ENSG00000226964, ENSG00000227725,
MIR99AHG, COQ2, ALDH16A1, ZNF24, STYXL1, KCNJ5-AS1, LRP2, IGLV3-21, ENSG00000273432, DDX19A, ENSG00000251583, VAPB, ENSG00000272524, LINC01569, AL355974.1, PPP4R3B, ENSG00000231409, AC243965.2, TVP23B, FILNC1, FAM163B, ISL2, NFYA, PARL, POLR3F,
LOC124900193, SPAG9, LINC02009, MAVS, ITGB1, ENSG00000240216, TPCN2, PFKFB3, ENSG00000254678, UBA2, MPZL3, OTUD1, ENSG00000233509, EMX2, PLD2, TAX1BP1-AS1, RPS3AP7, G3BP2, FAF1, MESP1, LINC00910, SZT2, PRDM1, LOC102723413, ENSG00000223725,
CFAP96, SAP30L, MIR548Z, ENSG00000225442, KDM4C, CT70, MS4A8, COMMD2, PI4KB, BRMS1, ARMCX6, AL157392.3, MRGPRX1, MIR191, RFC2, AC013509.1, KRT6A, WDR45B, GBE1, HS3ST5, PKM, POLR1HASP, CAV1, TTLL4, P3R3URF,
RELA, ZBED8, ENSG00000279813, SYF2, VPS28, C19orf12, BTBD18, AC097358.2, ENSG00000260806, ARID1B, LOC105370777, SCN3A, ENSG00000271500, PHPT1, RILP, RNPS1, BUB1B, CD4, RAD9B, SNRPGP16, AC016738.1, PARS2, ENSG00000236337, SNORD6, AC022098.4,
NORAD, MRPL13, SMAD7, MFGE8, ENSG00000215177, RPS15AP31, TIAM1, CRISP3, MCC, SCAF8, LIN37, BBS12, LTA4H, RNU6-563P, ENSG00000275198, ZNF609, SUCLG1, GNA14, NAA50, CCPG1, CAMKK1, RNU6-897P, RNF216, MIR548AT, B9D2,
ENSG00000282897, SULF1, INTS6, CHD8, ENSG00000225711, RN7SKP220, CEP63, FBXO27, CEP41, ATP6V0E2-AS1, USP34-DT, AIP, ENSG00000231466, AVPR1B, GHITM, DNAAF10, SLC51A, CIDEB, TSC22D4, AC115989.1, DYNLL2-DT, ZNF433-AS1, RPL30, ENSG00000232874, ZSWIM1,
DHX30, AC055736.1, NR2E3, RMI2, ANKRD42, HMGCS2, PLXDC1, ENSG00000262001, SDAD1P1, CCND3, FOXM1, WDFY3-AS2, LRBA-AS1, ALDH1A2, IDH3G, AL122010.1, ZMYND10, RGL2, CSP2, AP001160.3, SEPTIN9-DT, DCLRE1B, RPS12, EID1, ENSG00000267162,
ANGEL2, RNU1-142P, SUPT16H, ENSG00000250938, ZNF821, CROT, YWHAG, ZNF26, AL049794.2, LINC01089, LTB4R2, SLC14A1, ENSG00000251301, TPRXL, PIGM, AC131211.1, TAFA1, RPL7P7, ENSG00000272443, MKI67, SEC23A, UBA52, RNF181, PLA2G12A, MTHFD1L,
IQCK, ATP7B, CPD, MSL3, NFKBIZ, TSHZ2, REPS2, VPS51, ENSG00000227702, TMEM14A, HELQ, MIR6130, CEBPZOS, ATP10D, PPEF1, TRAJ38, RNU5F-8P, HAUS4, ORMDL2, BCLAF1, LOC124900476, AP2M1, ENSG00000267653, AL162258.2, PRKAG2,
PIN1-DT, NCEH1, HDAC7, GMNN, GSTCD, ZNF460-AS1, ZNF695, FAM185A, AP003419.2, SLC22A16, CA12, BRINP1, LINC02756, H1-3, LINC01990, MCM8, DGUOK, OR2K2, ENSG00000253810, NRXN2, PPP1R35, ZNF418, MRNIP-DT, CFAP54, AC004895.1,
RAB8A, NRDC, MKLN1-AS, LBR, NOP35P1, ENSG00000268133, OR6C6, FBRS, RNASEH1, BCKDHB, RINT1, PGAM1P5, EXOC8, LINC00486, CS, SMIM10L2A, COQ7-DT, ZNF221, CSK, COQ6, MBLAC2, EXO5, GNAS, TROAP, TUBGCP4,
SGCE, H3C6, ENSG00000250857, C18orf54, AC068385.1, ARHGEF17, HEPN1, BZW1, CSNK1G3, TPCN1, VPS26C, TUT1, LUC7L3, NAPEPLD, RC3H2, ZNF212, ALDH1A1, POLH, ZG16B, IGHV3-13, RNU6-259P, DONSON, ENSG00000276685, ZNF33A, PHF21B,
PPP1R3E, RIMS1, JMJD1C, AC243960.3, ABT1, ESRP1, ACP3, SYCP2, TIMM10, CIMIP6, POLE3, UBL7-DT, RNA5SP147, PCDHGC3, MTHFR, ENSG00000263648, ECD, ATRX, AF131215.7, TMEM259, RNU7-68P, LOC124900361, SLC7A11, PDLIM3, ENSG00000277966,
ENSG00000255234, NBR2, ZNF280B, ZC2HC1A, FABP2, NKRF, CLMP, HSPA9, PSMC1P12, RIOX1, ENSG00000231147, MGAM2, ENSG00000263627, MIR1273C, ENSG00000215878, SAT1-DT, ITFG2-AS1, ENSG00000223741, RAB40B, EFCAB12, CAMTA1, WDR27, PAX6, ZNF556, AL049874.3,
AC010424.3, LINC-PINT, ACYP2, SELENBP1, APP-DT, RNU6-1254P, SMC6, MARCHF7, ENSG00000270411, SUPV3L1, UTS2B, CDK19, MFAP1, RNU2-63P, SATB2, PRKACA, SMIM29, NUCKS1, AC009320.1, ENSG00000259251, TRIM37, PBX2, AC072062.1, MRPL34, LETMD1,
LIPG, ENSG00000249738, CAPN1, AC145285.3, POLA1, RNA5SP123, TTC14-DT, PTGS2, KLRC3, ILRUN-AS1, POLR3E, PCBP3, BARD1, SMAD9, ABHD18, MALSU1, LOC124900271, MT-TH, EYA1, B4GALT6, SNX2, AL161756.1, ENSG00000250770, UVRAG, KCNC2,
AC007314.1, VPS39, HMGB3P22, SNORA24B, PADI4, EXD1, AL117332.1, ZNF542P, TMEM50B, ACBD3, ENSG00000214265, MB, RPL17P13, ST7-AS1, RALYL, FLRT3, EIF3A, RPL8, ENSG00000276100, ENSG00000258674, ENSG00000133961, NMT2, AC011450.1, RNU4-39P, YDJC,
SPON1, GTF2IRD1, PLEKHO1, GRINA, ENSG00000156273, MRPS7P1, G2E3-AS1, PITPNA-AS1, SESN1, LOC105375851, ERICH6, MZT1, ENSG00000279113, NOP53, ESRRB, ENSG00000277304, RAB12, PREPL, ENSG00000279139, DDX17, FRMD4A, CHIT1, ARHGAP17, LINC02288, MIB2,
BICDL2, ENSG00000225336, ENSG00000125695, KLHL28, TMEM123, LINC01852, PAK4, FOSL2-AS1, ENSG00000248986, ELK4, ENSG00000225689, MIR301B, AC104506.1, PIGY, CELF4, EPM2AIP1, NDUFS2, ZNF320, ESYT1, RUVBL1, NDC80, SNAP25, LRRC37A5P, BSCL2, SNORD72,
MYH7B, ENSG00000255065, TAF11, TMEM184C, AC018521.7, SF3B6, ENSG00000272277, RIN3, ENSG00000270587, ENSG00000276418, AC010997.3, RNU5A-6P, VWA2, LRP12, RNA5SP477, TRIM4, RPL26P29, WFDC3, ID4, RHBDD2, FEM1C, TMEM129, VPS35L, AC113331.1, HRCT1,
KDM6B, DSTN, TRAFD1, STPG1, IPO8, AC108482.1, POLRMT, AC008555.3, CLDN17, LOC124900471, AOC1, MIR6074, PEX39, XIAP, MKRN2OS, BMF, TXNIP, DHX38, IRF6, AC055717.2, ENSG00000250678, ELAC2, H2AC16, STK10, TOB1,
POU5F1, RN7SKP147, AC113355.1, ATP1B1, LRRC69, NR4A1, WNT5A, AP000472.1, KRT85, ZNF563, NEBL, LOC101927687, ENSG00000270750, NFKB2, BUB3, TOMM70, SERBP1, ZNF177, H3C12, ABITRAM, AC092068.1, VMA21, SLC9B2, ENSG00000255115, CNTNAP2,
SNORD58B, MYOM1, CD101-AS1, FAM24B, CEP43, AL022724.2, ZNF738, AP001208.1, ENSG00000259522, CASZ1, PRSS16, PLS3, MS4A18, PCNX3, SCN1A, RNU6-82P, MMP24OS, OVOL2, NDUFS8, KREMEN1, AC010761.5, HOMER1, SLC35D2, PTCD3, ACVR1,
ZNF766, MIDEAS, PLEKHA4, COL6A4P1, FMO8P, LARP4B, IL10RB, C1orf210, CDKL5, CHMP1B, COA4, HMOX1, NOL6, TM7SF3, PTRH2, ENSG00000257599, RCL1, TMX2, UTS2, CCDC12, COX7C, SP140, SRF, OR13C2, LINC02709,
HMX1, ICE1, NBPF25P, TIGD7, ID3, H3P42, RDH11, ENSG00000229473, CFAP210, ENSG00000266441, ENSG00000237601, PPIH, AL359697.1, PADI2, ENSG00000253889, ENSG00000255485, XTBD1, AP003715.1, EQTN, DDX10P1, RAET1K, OSGIN2, NGLY1, IGFBP3, ENSG00000274605,
SEMA4B, SNORD54, HNF4G, NNMT, USP47, CDKL4, OSBPL1A, ERCC1, SNORD95, IRX2, TSPAN19, AC015468.3, OTUB1, SAPCD2, ENSG00000272721, NDC1, UBE2D3, FDPS, SPINK1, VOPP1, DUT, RNU1-108P, ZCWPW2, UBAC2-AS1, SPEF2,
LINC02722, MTMR4, OR4K2, GEMIN8, RBM18, RECQL, HSPB6, PIK3IP1, RRP12, TPRG1, MRPL58, KERA, ENSG00000249352, TEX26, ARHGAP32, USP2-AS1, NECTIN3, DUSP3, DDOST, UGT2B7, TFCP2, NKAPP1, SCG5, EFCAB10, ATP5MG,
RPL34-DT, VPS4A, AC008083.4, TRIO, TATDN3, RBBP6, C21orf91, NIFKP8, MSTO1, RN7SL68P, ENSG00000281584, SNORD118, ENSG00000241143, ENSG00000241073, TMEM192, DCLRE1C, PBRM1, DEK, RNF220, SLC27A2, TLL1, GARRE1, SEPTIN9, MME, EPS15-AS1,
RBM23, POLG, SHCBP1L, MACROH2A2, RTN4, GFUS, RPL23, ENSG00000256825, SOAT1, PSMD12, TNPO3, NEK9, NADK, ENSG00000253760, PLPPR1, CASC2, LEKR1, LCA5L, PTPRR, CHODL, TMEM187, MIR103B2, ENSG00000217159, ENSG00000275134, AC004801.3,
AIG1, C1RL, FOXN3, MLF1, PSMD10, TOP3A, SCAND3-AS1, UMODL1, AC091212.1, AC012213.2, PTCH1, NUSAP1, GJB2, AL008721.2, AC103876.1, RPL31P24, ENSG00000260219, NDUFS7, ECT2, RASL11B, SLC35B1, ANKRD62, ENSG00000250666, SPEG, YAE1-DT,
ENSG00000226744, OGFOD2, HOXC13, ENSG00000227953, ZNF45, RNU4-18P, TMEM105, STAM-DT, DUSP10, ENSG00000260341, LOC124904802, GPR137B, TOGARAM1, AC118658.1, PLEKHA8, SUSD4, MAOA, ENSG00000249623, ENO4, SLC25A37, LZTFL1, ENSG00000280537, MIR320B1, TRMT112, ADRA2A,
CCNE2, AXDND1, TRABD2B, LENG9, EIF5, AC080075.1, WDR6, AC108515.1, MKRN2, ENSG00000253771, PHLPP1, AL109811.4, RGMB, OR5BQ1P, MT-TL2, PRPF40A, LONP1, FZD4, RAD51C, KBTBD3, ENSG00000235790, FAF2, ENSG00000234062, VMA22, KMT2E,
ENSG00000223951, SIGLEC16, AC142472.1, GMNC, DOK1, DROSHA, SYNJ1, SOCS2-AS1, ANKUB1, TREX2, TTR, FBXO33, NUFIP2, MACROD1, KRT8P19, XPOT, LINC01592, CRYGS, RNF135, RUMY2, CITED2, AREL1, CNTN4, CALB1, ENSG00000258128,
ENSG00000234087, AC243585.2, GAS1RR, ENSG00000258038, ENSG00000214439, ENSG00000236190, HS6ST3, FAM111A-DT, ZW10, LMTK2, CIDEC, PGC, ATP6V1G1P2, ZC3H12C, MIR361, ENSG00000228837, PYGM, KIF20A, ZEB1, CPSF2, SORL1-AS1, ENSG00000223812, RPAP3, ENSG00000279977, ENSG00000224680,
WASL, AC015813.1, LOC124900291, UQCRFS1, LOC124900472, ENSG00000271495, GTF3C5, CPLX2, C1orf56, CANX, ZNF304, KDM6A, OR51F4P, RAMAC, AC027237.4, IRS4, URGCP, AC132872.3, PRDX5, PCSK7, FUZ, PPM1K, POLG2, ENSG00000251011, ARHGAP18,
SAMD13, ENSG00000227589, TM4SF4, ENSG00000221514, ENSG00000279229, ARSF, PAMR1, LMCD1, PGBD1, AL021878.2, ENSG00000280317, STAG1, AC005921.2, ENSG00000272205, ENSG00000282804, NSDHL, AL353801.3, AC008883.1, PDXDC2P-NPIPB14P, DEUP1, CDIPT, WIPF1, MCM9, AKR1C4, CFAP58,
ALDH1A3, LINC02518, CCNB3, ENSG00000235901, RNA5SP323, ENSG00000279602, PEX12, ENSG00000255838, WASHC4, PLA2G7, TXNRD3, C12orf57, BPTF, MANBA, ZNF346, DEPDC1, PHF20, AKT2, RN7SL526P, ENSG00000200475, ETV4, SLC25A46, MIR4264, KLK8, RN7SKP10,
MRPL35, COL9A3, CDH8, MIR5681A, ZSWIM9, GOLGA1, MTA3, ATP6V0A1, PSMD3, ENSG00000248969, CFAP97, ENSG00000257488, SAV1, AC079385.2, ENSG00000273654, SMG1P3, CYP4F8, PATL2, RPL4P5, SGMS2, ABHD5, CCDC162P, KIFBP, CCDC17, JPH1,
TMX3, KIDINS220, AC019197.1, AL591212.1, FIGNL1, RPL32P22, RPS23P3, USPL1, TRBV6-8, EXPH5, ENSG00000259381, PSMD14-DT, SKIDA1, CYP51A1-AS1, SOX11, AC098850.2, AMER1, SNRNP27, MTHFD2P7, ZNF747-DT, TGIF1, ENSG00000259342, CCT8, RNA5SP197, ABCD2,
PITX3, WNT11, CLTA, ERVW-1, AC087612.1, TEC, MTCO3P8, SWAP70, JRKL, NOXRED1, TRMT6, TM9SF3, DIS3L, SEC22C, CAV2, LRWD1, MACC1-OT1, ENSG00000257155, USP8, DDX60, CHAMP1, LRRFIP1, ARID1A, H2AC4, MIR2681,
ENSG00000270861, YTHDF2, ABRAXAS2, ENSG00000215158, RNU6-1067P, ENSG00000260624, AC010401.1, MIR9-3HG, TUBA4A, ENSG00000169084, ADK, ANKRD11, NKAP, MIR4279, ENSG00000274055, PSKH2, LRCH4, AC107081.2, ENSG00000159216, SLC25A51, ENSG00000269037, GPX4, EFNB2, GOT2P7, LLPH-DT,
KLKB1, ENSG00000144455, CHM, SLC46A3, AC079248.1, AC022916.1, SNX3, MAST1, ENSG00000231304, AKT3-IT1, CYP3A43, C14orf39, USP38-DT, CEP44, GINM1, FANCD2, AC112219.2, RPL36, RPS14, AL035409.1, ENSG00000225138, MCMDC2, SOX9-AS1, HRH1, AC139530.1,
ENSG00000243243, H2AC21, AC004492.1, ZNF623, AC136424.2, AC024361.3, POU6F2, MIRLET7IHG, ARL2, TXNDC17, ENSG00000251309, EPCIP-AS1, ENSG00000260992, FNDC3B, ENSG00000282682, ANGPTL3, AL360268.2, TRPC4AP, ENSG00000217120, ZDHHC9, ENSG00000266520, ATAD2, NFATC2IP, ADAM7, LOC124900332,
L3HYPDH, FAM47E, ENSG00000252787, SORL1, SLBP, AC139149.1, UIMC1, ENSG00000225795, ENSG00000226200, MIR5702, EHD3, ENSG00000213608, ENSG00000275674, KLC1, ZNF638, AZIN2, MANF, TGFBR1, SIM2, ARCN1, TP53TG5, ADGRG1, ZC3H14, LINC00163, CEP68,
ABLIM2, TNRC6C, RNU6-854P, AC110792.3, AC016257.1, PCDHA13, AC002310.2, USP31, COL17A1, NOSTRIN, SHC4, USP22, PSAP, AC027698.1, DPF3, NTM, EEF1A1P31, AP3M2, PIN4, EIF4E3, CALCOCO2, RPS17, RAD52, PRNP, CCDC81,
TNRC6B, XRCC4, TONSL, THBS4-AS1, H6PD, LOC100421622, LYPLA1, LOC105370103, GEMIN5, ENSG00000224407, AP001172.1, ARFGAP1, ENSG00000283436, PLAT, ENSG00000259316, AC090912.3, FAT1, GALE, MIEF2, CTDSP2, ATP6V1B1-AS1, CEP128, RNU6-138P, ENSG00000262560, AF064860.1,
ATF6, ENSG00000215447, CXCL8, ENSG00000271136, FITM2, APBB2, USP1, AL359711.2, HMGB2, CASK, ENSG00000244255, NCOA7, PEAK1, FCF1, LOC100422399, U2SURP-AS1, SMARCC2, TADA1, E2F5, ENSG00000254482, FBXL15, C9orf152, COPG1, TMED9, TBCCD1,
RILPL2, C6orf118, AKAP17A, ENSG00000280388, LINC01623, ENSG00000227028, KRTAP20-4, OPRK1, ARPIN-AP3S2, CTSB, RPS6P10, DSC1, ZNF644, ENSG00000253244, SPATA13, ZNF248, VAMP4, SSH2, MUC13, SDCCAG8, BRINP3-DT, CCNO, ENSG00000237298, AC106864.1, ZNF302,
BLTP2, PGP, EIF2B3, IBSP, ALDOC, FAM225B, ENSG00000227755, CNIH3, PIP5K1A, CENPC, TMEM50A, FCHSD2, RGS5, PPOX, ENSG00000273062, MIR548AR, TRPT1, RPL32, ENSG00000235945, AC005828.4, ERRFI1, ZNF706, EXTL2, MIR545, LGALS12,
BCAT2, AL353708.1, NMNAT1, CPN1, SLC38A4, RN7SL446P, MIR4666B, ENSG00000255104, ANKRD36C, LARP1B, ENSG00000251279, ENSG00000243402, FBXL5, BLOC1S4, ANKRD17-DT, HTT, EXOC5, GCG, TASOR, TM4SF19-AS1, RAD21, ENSG00000254314, KYAT1, ENSG00000234984, INPP5B,
TRAPPC9, PABPN1, TRIM36, BTC, NAXD, MSH5, PSMB7, TRAF7, SNORA14B, PDZRN3-AS1, TMEM37, TEX264, ADAMTS1, AF129075.2, CHD9NB, C5orf15, FRRS1, ZNF787, FAT3, CISD1, METAP1D, AL139246.4, ZMYM2, CDCA7, LEMD3,
SKOR1-AS1, SCYL2, VN1R104P, TRIP11, ATAD3A, ENSG00000237389, AC124944.1, DDN, PHIP, STAU2-AS1, WDR11, USP4, NUTM1, ENSG00000263963, TENT4A, C1RL-AS1, DOCK2, ARL17A, AP000894.4, RPS27L, SMG9, INTS6-AS1, NSA2, LINC02889, ENSG00000221042,
MAGT1, TIMM10B, CPVL, ENSG00000283515, ENSG00000251569, GFM1, ENSG00000260678, NAPA, ENSG00000249514, ZNF79, ENSG00000271361, ENSG00000280959, RNU6-634P, FZD6, SOCS7, KCTD16, MKRN1, AL358292.1, ENSG00000179979, ENSG00000270332, PRRT1B, AC109471.1, MIR638, MRPS10, RNU4-49P,
ENSG00000235050, AC008735.2, EIF1AX, DRC8, TRAF3IP2-AS1, CCDC85C, ENSG00000244560, SAE1, RNU6-308P, RNA5SP450, CPAP, LGALS8, CUTA, ANKRD49, SNORA21, AL022157.1, TPX2, LOC105377543, TCP1, TEDC1, ZNF296, TGFA, ADCY5, ENSG00000227383, ZNF362,
PPP1R26, SLC25A28, C11orf58, ENSG00000235957, TACR1, PCDH10, ERCC4, ENSG00000273046, AC008164.1, DENND3-AS1, COX7A2L, CENPB, CFAP57, EDA, ENSG00000141858, LOC100419775, ENSG00000269584, GIMAP5, RPS15, METTL25, ENSG00000249307, C19orf38, MECOM, CRYZL2P-SEC16B, ENSG00000216316,
FTO, KLK2, RNF115, ENSG00000259441, LINC02945, LOC101927259, SSBP1, CCDC83, ENSG00000231424, PWWP3A, AL591222.1, LOC100533631, ASF1A, EBF1, WARS1, MRFAP1L2, EOLA2, ADA2, ENSG00000250357, TXNL1, MPP7, RPL10A, SNF8, REPS1, TMEM39A

Factor: HOXB13 (homeobox B13)
